organophosphate ester transport
Homo sapiens, Harmonizome dataset GO Biological Process Annotations 2015

The directed movement of organophosphate esters into, out of or within a cell, or between cells, by means of some agent such as a transporter or pore. Organophosphate esters are small organic molecules containing phosphate ester bonds. (Gene Ontology, GO_0015748)

Link: http://amigo.geneontology.org/amigo/term/GO:0015748
Set type: biological process

Genes (73):
- ABCA1 (ATP binding cassette subfamily A member 1)
- ABCA12 (ATP binding cassette subfamily A member 12)
- ABCA13 (ATP binding cassette subfamily A member 13)
- ABCA4 (ATP binding cassette subfamily A member 4)
- ABCA7 (ATP binding cassette subfamily A member 7)
- ABCC11 (ATP binding cassette subfamily C member 11)
- ABCG1 (ATP binding cassette subfamily G member 1)
- ABCG8 (ATP binding cassette subfamily G member 8)
- APOA1 (apolipoprotein A1)
- APOA2 (apolipoprotein A2)
- APOA5 (apolipoprotein A5)
- APOC1 (apolipoprotein C1)
- APOC2 (apolipoprotein C2)
- APOC3 (apolipoprotein C3)
- APOE (apolipoprotein E)
- ATP10A (ATPase phospholipid transporting 10A (putative))
- ATP10B (ATPase phospholipid transporting 10B (putative))
- ATP10D (ATPase phospholipid transporting 10D (putative))
- ATP11A (ATPase phospholipid transporting 11A)
- ATP11B (ATPase phospholipid transporting 11B (putative))
- ATP11C (ATPase phospholipid transporting 11C (ATP11C blood group))
- ATP8A1 (ATPase phospholipid transporting 8A1)
- ATP8A2 (ATPase phospholipid transporting 8A2)
- ATP8B1 (ATPase phospholipid transporting 8B1)
- ATP8B2 (ATPase phospholipid transporting 8B2)
- ATP8B3 (ATPase phospholipid transporting 8B3)
- ATP8B4 (ATPase phospholipid transporting 8B4 (putative))
- ATP9A (ATPase phospholipid transporting 9A)
- ATP9B (ATPase phospholipid transporting 9B)
- CALHM1 (calcium homeostasis modulator 1)
- CDC50A (cell division cycle 50 P4-ATPase accessory subunit A)
- CETP (cholesteryl ester transfer protein)
- CPTP (ceramide-1-phosphate transfer protein)
- G6PC1 (glucose-6-phosphatase catalytic subunit 1)
- G6PC3 (glucose-6-phosphatase catalytic subunit 3)
- GJA1 (gap junction protein alpha 1)
- KCNN4 (potassium calcium-activated channel subfamily N member 4)
- LDLR (low density lipoprotein receptor)
- MFSD2A (MFSD2 lysolipid transporter A, lysophospholipid)
- NPC2 (NPC intracellular cholesterol transporter 2)
- P2RX7 (purinergic receptor P2X 7)
- PCTP (phosphatidylcholine transfer protein)
- PITPNA (phosphatidylinositol transfer protein alpha)
- PITPNB (phosphatidylinositol transfer protein beta)
- PITPNC1 (phosphatidylinositol transfer protein cytoplasmic 1)
- PITPNM1 (phosphatidylinositol transfer protein membrane associated 1)
- PITPNM3 (PITPNM family member 3)
- PLA2G10 (phospholipase A2 group X)
- PRELID1 (PRELI domain containing 1)
- PRELID2 (PRELI domain containing 2)
- PRELID3A (PRELI domain containing 3A)
- PRELID3B (PRELI domain containing 3B)
- SCARB1 (scavenger receptor class B member 1)
- SLC17A3 (solute carrier family 17 member 3)
- SLC25A17 (solute carrier family 25 member 17)
- SLC25A19 (solute carrier family 25 member 19)
- SLC25A23 (solute carrier family 25 member 23)
- SLC25A24 (solute carrier family 25 member 24)
- SLC25A33 (solute carrier family 25 member 33)
- SLC25A36 (solute carrier family 25 member 36)
- SLC25A42 (solute carrier family 25 member 42)
- SLC25A6 (solute carrier family 25 member 6)
- SLC35A1 (solute carrier family 35 member A1)
- SLC35A2 (solute carrier family 35 member A2)
- SLC35A3 (solute carrier family 35 member A3)
- SLC35A5 (solute carrier family 35 member A5)
- SLC35B1 (solute carrier family 35 member B1)
- SLC35B2 (solute carrier family 35 member B2)
- SLC35B4 (solute carrier family 35 member B4)
- SLC35D1 (solute carrier family 35 member D1)
- SLC35D2 (solute carrier family 35 member D2)
- SLC37A4 (solute carrier family 37 member 4)
- TRIAP1 (TP53 regulated inhibitor of apoptosis 1)
